microRNA set: MCU
Species: Homo sapiens
Database: miEAA, miRTarBase mature

microRNAs (36):
- hsa-miR-10a-5p
- hsa-miR-1178-5p
- hsa-miR-1260a
- hsa-miR-1260b
- hsa-miR-136-5p
- hsa-miR-139-3p
- hsa-miR-1470
- hsa-miR-16-5p
- hsa-miR-188-3p
- hsa-miR-2115-5p
- hsa-miR-23a-3p
- hsa-miR-25-5p
- hsa-miR-3156-3p
- hsa-miR-329-3p
- hsa-miR-362-3p
- hsa-miR-3909
- hsa-miR-3977
- hsa-miR-4287
- hsa-miR-4469
- hsa-miR-4667-3p
- hsa-miR-4685-3p
- hsa-miR-4716-5p
- hsa-miR-4780
- hsa-miR-4795-5p
- hsa-miR-515-5p
- hsa-miR-516a-3p
- hsa-miR-516b-3p
- hsa-miR-519e-5p
- hsa-miR-623
- hsa-miR-629-3p
- hsa-miR-658
- hsa-miR-6749-3p
- hsa-miR-6780b-3p
- hsa-miR-6852-3p
- hsa-miR-7162-5p
- hsa-miR-873-5p
